Organism: Mus musculus
Source: Gene Ontology annotations
Aspect: biological process
Evidence codes: IBA biological aspect of ancestor; IEA electronic annotation; IMP mutant phenotype; ISO sequence orthology; ISS sequence or structural similarity

Genes annotated directly (10):
- Polr3h: involved in, ISS; IEA; ISO
- Gtf3c6: involved in, IEA; IBA; ISO
- Gtf3a: involved in, IEA
- Gtf3c3: involved in, IEA
- Polr1d: involved in, IBA; IEA; ISO
- Brf1: involved in, IBA
- Tbp (TATA box binding protein): acts upstream of or within, IMP (occurs in 4-8 cell stage embryo) PMID:12411709; ISO | involved in, ISS; ISO
- Polr3g: involved in, IEA; ISS; ISO
- Crcp (calcitonin gene-related peptide-receptor component protein): involved in, ISS; IEA; ISO
- Polr3gl: involved in, IEA; ISS; ISO

Genes annotated directly: involved in, ISO (4):
Polr3a Polr2k Polr2l Polr3k

Genes annotated directly: involved in, IEA; ISO (10):
Polr3b, Polr2h, Gtf3c2, Polr3e, Polr1c, Polr3c, Polr2e, Polr3f, Polr3d, Polr2f

Further genes annotated to more specific terms (12):
- Bdp1
- Ell
- Gtf3c1
- Gtf3c4
- Gtf3c5
- Ice1 (interactor of little elongation complex ELL subunit 1)
- Ice2 (interactor of little elongation complex ELL subunit 2)
- Snapc1 (small nuclear RNA activating complex, polypeptide 1)
- Snapc3 (small nuclear RNA activating complex, polypeptide 3)
- Snapc4 (small nuclear RNA activating complex, polypeptide 4)
- Snapc5 (small nuclear RNA activating complex, polypeptide 5)
- Zc3h8 (zinc finger CCCH type containing 8)

GO term: transcription by RNA polymerase III
The synthesis of RNA from a DNA template by RNA polymerase III, originating at an RNAP III promoter.
Identifier: GO:0006383
Synonyms: transcription from Pol III promoter; transcription from RNA polymerase III promoter
Parent terms: is a DNA-templated transcription
Child terms with annotated genes: transcription initiation at RNA polymerase III promoter (25); termination of RNA polymerase III transcription (17); 5S class rRNA transcription by RNA polymerase III (3); snRNA transcription by RNA polymerase III (9); tRNA transcription by RNA polymerase III (5)
